Set: PMC7300007-41598 2020 66902 MOESM3 ESM.xlsx-HALLMARK IL6 JAK STAT3 SIGNALIN-ID HALLMARK IL6 JAK STAT3 SIGNALING Name IL6 STAT3 Signaling During Acute Phase Response STAT3
Species: Homo sapiens
Database: Enrichr library Rummagene transcription factors
Study: PMC7300007
Set type: gene sets mined from supplementary tables of open-access papers
Resource: https://rummagene.com/

Genes (14):
- BAK1 (BCL2 antagonist/killer 1)
- STAT2 (signal transducer and activator of transcription 2)
- IRF9 (interferon regulatory factor 9)
- STAT3 (signal transducer and activator of transcription 3)
- CXCL13 (C-X-C motif chemokine ligand 13)
- PLA2G2A (phospholipase A2 group IIA)
- STAT1 (signal transducer and activator of transcription 1)
- GRB2 (growth factor receptor bound protein 2)
- PTPN1 (protein tyrosine phosphatase non-receptor type 1)
- CD38 (CD38 molecule)
- HAX1 (HCLS1 associated protein X-1)
- STAM2 (signal transducing adaptor molecule 2)
- CD14 (CD14 molecule)
- PTPN2 (protein tyrosine phosphatase non-receptor type 2)
